Organism: Homo sapiens
Source: Harmonizome dataset GO Biological Process Annotations 2015
Set type: biological process

Genes (9):
APLP2, APP, CYP11A1, DRD1, MAPK8IP2, MTNR1A, NHLH2, TH, UBE2Q1

Gene set: mating behavior
The behavioral interactions between organisms for the purpose of mating, or sexual reproduction resulting in the formation of zygotes. (Gene Ontology, GO_0007617)
Link: http://amigo.geneontology.org/amigo/term/GO:0007617
